# TG(24:1(15Z)/o-18:0/18:3(6Z,9Z,12Z))

Organism: Homo sapiens
Source: Harmonizome dataset HMDB Metabolites of Enzymes
Set type: metabolite
Association: protein-metabolite associations by manual literature curation
Measurement: association by literature curation

Genes (34):
APOA1, APOA4, APOA5, APOB, APOC3, APOE, CD36, CEL, CES1, CETP, CPT1A, CPT1B, CPT2, DGAT1, DGAT2, LIPA, LIPC, LIPE, LIPF, LIPG, LPL, MGLL, MOGAT1, MOGAT2, MOGAT3,
MTTP, P4HB, PLB1, PNLIP, PNLIPRP1, PNLIPRP2, PNPLA3, PNPLA4, SLC27A1

Link: http://www.hmdb.ca/metabolites/HMDB52383
